Gene list: rpl23
Organism: Homo sapiens
Source: Harmonizome dataset GeneRIF Biological Term Annotations
Set type: biological term
Association: gene-biological term associations from literature-supported statements describing functions of genes
Measurement: association by literature curation
ribosomal protein L23. Ribosomes, the organelles that catalyze protein synthesis, consist of a small 40S subunit and a large 60S subunit. Together these subunits are composed of 4 RNA species and approximately 80 structurally distinct proteins. This gene encodes a ribosomal protein that is a component of the 60S subunit. The protein belongs to the L14P family of ribosomal proteins. It is located in the cytoplasm. This gene has been referred to as rpL17 because the encoded protein shares amino acid identity with ribosomal protein L17 from Saccharomyces cerevisiae; however, its official symbol is RPL23. As is typical for genes encoding ribosomal proteins, there are multiple processed pseudogenes of this gene dispersed through the genome. [provided by RefSeq, Jul 2008] (NCBI Entrez Gene Database, 9349)

Genes (3):
- RPL23 (ribosomal protein L23)
- RPS13 (ribosomal protein S13)
- TP53 (tumor protein p53)
